Organism: Homo sapiens
Source: Harmonizome dataset ENCODE Transcription Factor Targets (part 2 of 4)
Set type: transcription factor
Association: target gene-transcription factor associations by binding of transcription factor near transcription start site of gene
Measurement: transcription factor DNA-binding by ChIP-seq

Genes, continued:
DNAAF9, DNAH14, DNAH3, DNAH6, DNAH7, DNAH9, DNAI1, DNAI2, DNAI7, DNAJA1, DNAJA2, DNAJA3, DNAJB1, DNAJB11, DNAJB12, DNAJB14, DNAJB2, DNAJB4, DNAJB5, DNAJB6, DNAJB9, DNAJC1, DNAJC10, DNAJC11, DNAJC12,
DNAJC13, DNAJC14, DNAJC15, DNAJC16, DNAJC17, DNAJC18, DNAJC19, DNAJC2, DNAJC21, DNAJC22, DNAJC24, DNAJC25, DNAJC25-GNG10, DNAJC27, DNAJC27-AS1, DNAJC28, DNAJC3, DNAJC30, DNAJC4, DNAJC5, DNAJC7, DNAJC8, DNAJC9, DNAJC9-AS1, DNAL1,
DNAL4, DNALI1, DNASE1, DNASE1L1, DNASE1L3, DNASE2, DNLZ, DNM1, DNM1L, DNM2, DNM3, DNMBP, DNMT1, DNMT3A, DNMT3B, DNPEP, DNPH1, DNTTIP1, DNTTIP2, DOC2GP, DOCK10, DOCK11, DOCK2, DOCK4, DOCK7,
DOCK8, DOCK8-AS1, DOCK9, DOHH, DOK1, DOK2, DOK3, DOK4, DOLK, DOLPP1, DONSON, DOP1A, DOP1B, DORIP1, DOT1L, DPAGT1, DPCD, DPF1, DPF2, DPH1, DPH2, DPH3, DPH5, DPH6, DPH7,
DPM1, DPM2, DPM3, DPP3, DPP4, DPP7, DPP8, DPP9, DPY19L1, DPY19L2P2, DPY19L2P3, DPY19L3, DPY19L4, DPY30, DPYD, DPYSL5, DQX1, DR1, DRAM1, DRAM2, DRAP1, DRC10, DRC12, DRC2, DRC3,
DRC7, DRC8, DRC9, DRD2, DRG1, DRG2, DROSHA, DSC2, DSCC1, DSCR4, DSCR8, DSCR9, DSE, DSEL, DSG2, DSN1, DSTN, DSTYK, DTD1, DTD2, DTL, DTNB, DTNBP1, DTWD1, DTWD2,
DTX3L, DTX4, DTYMK, DUS1L, DUS2, DUS3L, DUS4L, DUSP1, DUSP10, DUSP11, DUSP12, DUSP13B, DUSP14, DUSP16, DUSP18, DUSP19, DUSP2, DUSP21, DUSP22, DUSP23, DUSP28, DUSP3, DUSP4, DUSP5, DUSP6,
DUSP7, DUSP8, DUT, DVL1, DVL2, DVL3, DXO, DYM, DYNC1H1, DYNC1I2, DYNC1LI1, DYNC1LI2, DYNC2H1, DYNC2LI1, DYNLL1, DYNLL2, DYNLRB1, DYNLRB2, DYNLT1, DYNLT3, DYRK1A, DYRK1B, DYRK2, DYRK3, DYSF,
DZANK1, DZIP1L, DZIP3, E2F1, E2F2, E2F3, E2F4, E2F5, E2F6, E2F7, E2F8, E4F1, EAF1, EAF2, EAPP, EARS2, EBAG9, EBF1, EBF4, EBI3, EBNA1BP2, EBP, EBPL, ECD, ECE1,
ECE2, ECH1, ECHDC1, ECHDC2, ECHDC3, ECI1, ECI2, ECM1, ECPAS, ECSIT, EDARADD, EDC3, EDC4, EDEM1, EDEM2, EDEM3, EDF1, EDN1, EDN2, EDRF1, EEA1, EED, EEF1A1, EEF1A2, EEF1AKMT1,
EEF1AKMT2, EEF1AKMT3, EEF1B2, EEF1D, EEF1E1, EEF1E1-BLOC1S5, EEF1G, EEF2, EEF2K, EEF2KMT, EEFSEC, EEIG1, EEIG2, EEPD1, EFCAB11, EFCAB12, EFCAB13, EFCAB14, EFCAB5, EFCAB6, EFCAB7, EFEMP2, EFHC1, EFHC2, EFHD1,
EFHD2, EFL1, EFNA1, EFNA3, EFNA4, EFNA5, EFNB1, EFNB2, EFR3A, EFTUD2, EGFEM1P, EGFL7, EGLN2, EGLN3, EGOT, EGR1, EGR2, EGR3, EGR4, EHBP1L1, EHD1, EHD2, EHD4, EHF, EHHADH,
EHMT1, EI24, EID1, EID2, EID2B, EIF1, EIF1AD, EIF1AX, EIF1B, EIF2A, EIF2AK1, EIF2AK2, EIF2AK3, EIF2AK4, EIF2B1, EIF2B2, EIF2B3, EIF2B4, EIF2B5, EIF2D, EIF2S1, EIF2S2, EIF2S3, EIF3A, EIF3B,
EIF3D, EIF3E, EIF3F, EIF3G, EIF3H, EIF3I, EIF3J, EIF3K, EIF3L, EIF3M, EIF4A1, EIF4A2, EIF4A3, EIF4B, EIF4E, EIF4E2, EIF4EBP1, EIF4EBP2, EIF4EBP3, EIF4ENIF1, EIF4G1, EIF4G2, EIF4G3, EIF4H, EIF5,
EIF5A, EIF5A2, EIF5B, EIF6, ELAC1, ELAC2, ELAPOR1, ELAPOR2, ELAVL1, ELAVL3, ELF1, ELF3, ELF4, ELK1, ELK3, ELK4, ELL, ELL2, ELL3, ELMO1, ELMO2, ELMOD2, ELMOD3, ELN, ELOF1,
ELOVL1, ELOVL2, ELOVL3, ELOVL5, ELOVL6, ELOVL7, ELP1, ELP2, ELP3, ELP4, ELP5, ELP6, ELSPBP1, EMB, EMC1, EMC10, EMC2, EMC3, EMC4, EMC6, EMC7, EMC8, EMC9, EMD, EME1,
EME2, EMG1, EMID1, EMILIN2, EML2, EML3, EML4, EML5, EML6, EMP3, EMSY, EMX1, EN1, ENC1, ENDOD1, ENDOG, ENDOU, ENDOV, ENGASE, ENHO, ENKD1, ENKUR, ENO1, ENO1-AS1, ENO2,
ENO3, ENO4, ENOPH1, ENOSF1, ENOX2, ENPP2, ENPP3, ENPP4, ENSA, ENTHD1, ENTPD3, ENTPD3-AS1, ENTPD4, ENTPD5, ENTPD6, ENTPD7, ENTR1, ENTREP3, ENY2, EOGT, EOLA1, EOLA2, EP300, EP400, EP400P1,
EPAS1, EPB41, EPB41L2, EPB41L4A-AS1, EPB41L4B, EPB41L5, EPB42, EPC1, EPC2, EPCIP, EPCIP-AS1, EPDR1, EPG5, EPHA10, EPHA4, EPHA6, EPHB1, EPHB2, EPHB3, EPHB4, EPHB6, EPHX1, EPHX2, EPM2A, EPM2AIP1,
EPN1, EPN2, EPOP, EPOR, EPPK1, EPRS1, EPS15, EPS15L1, EPS8, EPSTI1, ERAL1, ERAP1, ERAP2, ERBB2, ERBB3, ERBIN, ERC1, ERCC1, ERCC2, ERCC3, ERCC4, ERCC5, ERCC6, ERCC6L, ERCC6L2,
ERCC6L2-AS1, ERCC8, EREG, ERF, ERG28, ERGIC1, ERGIC2, ERGIC3, ERH, ERI1, ERI2, ERI3, ERICH1, ERICH6, ERLEC1, ERLIN1, ERLIN2, ERMAP, ERMARD, ERMN, ERMP1, ERN1, ERO1A, ERO1B, ERP29,
ERP44, ERRFI1, ERV3-1, ERVK13-1, ESAM, ESCO1, ESCO2, ESD, ESF1, ESPL1, ESPN, ESR1, ESR2, ESRP2, ESRRA, ESS2, ESYT1, ESYT2, ETAA1, ETF1, ETFA, ETFB, ETFDH, ETFRF1, ETHE1,
ETNK1, ETS2, ETV1, ETV2, ETV3, ETV4, ETV5, ETV6, ETV7, EVA1B, EVC, EVI2B, EVI5, EVI5L, EVL, EWSR1, EXD1, EXD2, EXD3, EXO1, EXO5, EXOC1, EXOC2, EXOC3, EXOC3-AS1,
EXOC3L1, EXOC3L4, EXOC4, EXOC5, EXOC6B, EXOC7, EXOC8, EXOG, EXOSC1, EXOSC10, EXOSC2, EXOSC3, EXOSC4, EXOSC5, EXOSC6, EXOSC7, EXOSC8, EXOSC9, EXPH5, EXT1, EXT2, EXTL2, EXTL3, EYA1, EYA3,
EZH1, EZH2, EZR, F11R, F2R, F2RL3, F8, FAAH2, FAAP100, FAAP20, FAAP24, FABP2, FABP5, FABP5P3, FABP6, FADD, FADS1, FADS2, FADS3, FAF1, FAF2, FAH, FAHD1, FAHD2A, FAHD2B,
FAIM, FAM110A, FAM111A, FAM111B, FAM114A2, FAM117A, FAM117B, FAM120A, FAM120AOS, FAM120B, FAM120C, FAM124B, FAM131A, FAM133B, FAM135A, FAM13A, FAM13B, FAM149B1, FAM156A, FAM161A, FAM161B, FAM162A, FAM167A, FAM167B, FAM168A,
FAM168B, FAM174A, FAM174B, FAM174C, FAM177A1, FAM184A, FAM185A, FAM193B, FAM199X, FAM204A, FAM20B, FAM215A, FAM216A, FAM217B, FAM218A, FAM219A, FAM219B, FAM220A, FAM221A, FAM222A, FAM222B, FAM227B, FAM229B, FAM234A, FAM234B,
FAM241A, FAM241B, FAM24A, FAM24B, FAM24B-CUZD1, FAM32A, FAM3A, FAM3C, FAM43A, FAM47E, FAM50A, FAM50B, FAM53A, FAM53B, FAM53C, FAM66B, FAM76A, FAM76B, FAM78A, FAM78B, FAM81B, FAM86C1P, FAM86EP, FAM86HP, FAM89B,
FAM8A1, FAM91A1, FAN1, FANCA, FANCB, FANCC, FANCD2, FANCD2OS, FANCE, FANCF, FANCG, FANCI, FANCL, FANCM, FANK1, FAR1, FARP1, FARP2, FARS2, FARSA, FARSB, FAS, FAS-AS1, FASN, FASTK,
FASTKD1, FASTKD2, FASTKD3, FASTKD5, FAT1, FAU, FAXDC2, FBF1, FBH1, FBL, FBLN2, FBN1, FBXL12, FBXL13, FBXL14, FBXL15, FBXL17, FBXL18, FBXL19, FBXL19-AS1, FBXL2, FBXL20, FBXL3, FBXL4, FBXL5,
FBXL6, FBXL8, FBXL9P, FBXO10, FBXO11, FBXO15, FBXO16, FBXO17, FBXO21, FBXO22, FBXO24, FBXO25, FBXO27, FBXO28, FBXO3, FBXO30, FBXO31, FBXO32, FBXO33, FBXO34, FBXO36, FBXO38, FBXO4, FBXO42, FBXO43,
FBXO45, FBXO46, FBXO48, FBXO5, FBXO6, FBXO7, FBXO8, FBXO9, FBXW11, FBXW2, FBXW4, FBXW4P1, FBXW5, FBXW7, FBXW8, FBXW9, FCER2, FCF1, FCGR2A, FCHO1, FCHO2, FCHSD1, FCHSD2, FCMR, FCN3,
FCRL4, FCRL5, FCRLA, FCRLB, FCSK, FDFT1, FDPS, FDX1, FDX2, FDXACB1, FDXR, FECH, FEM1A, FEM1B, FEM1C, FEN1, FER, FERMT3, FERRY3, FES, FEV, FEZ1, FEZ2, FFAR1, FGD1,
FGD2, FGD6, FGF1, FGF11, FGF13, FGF14-IT1, FGF18, FGF2, FGF21, FGF5, FGF7, FGF8, FGF9, FGFBP2, FGFBP3, FGFR1OP2, FGFR3, FGFR4, FGFRL1, FGGY, FGR, FH, FHIP1A, FHIP1B, FHIP2A,
FHIP2B, FHIT, FHL2, FHL3, FHOD1, FIBCD1, FIBP, FICD, FIG4, FIGNL1, FIMP1, FIP1L1, FIRRM, FIS1, FITM2, FIZ1, FJX1, FKBP10, FKBP11, FKBP14, FKBP15, FKBP1A, FKBP1A-SDCBP2, FKBP2, FKBP3,
FKBP4, FKBP5, FKBP7, FKBP8, FKBP9, FKBPL, FKRP, FKTN, FLAD1, FLCN, FLI1, FLII, FLJ13224, FLJ21408, FLJ30679, FLJ33534, FLJ36000, FLJ36777, FLJ37035, FLJ42351, FLJ44511, FLNA, FLNB, FLNC, FLOT2,
FLT3LG, FLVCR1, FLVCR1-DT, FLVCR2, FLYWCH1, FLYWCH2, FMC1, FMNL1, FMNL2, FMNL3, FMO4, FMO5, FMO9P, FMR1, FN1, FN3K, FN3KRP, FNBP1, FNBP1L, FNBP4, FNDC11, FNDC3A, FNDC3B, FNDC4, FNDC5,
FNDC8, FNIP1, FNIP2, FNTA, FNTB, FOS, FOSB, FOSL1, FOSL2, FOXA1, FOXA2, FOXA3, FOXD2, FOXD3, FOXG1, FOXH1, FOXJ1, FOXJ2, FOXJ3, FOXK1, FOXK2, FOXL2, FOXL2NB, FOXM1, FOXN2,
FOXO1, FOXO3, FOXO4, FOXP1, FOXP4, FOXRED1, FOXRED2, FOXS1, FPGS, FPGT, FPGT-TNNI3K, FPR3, FRA10AC1, FRAS1, FRAT1, FRAT2, FRG1, FRG1BP, FRK, FRMD5, FRMD6-AS1, FRMD8, FRMPD2, FRS2, FRS3,
FRY, FRYL, FSAF1, FSBP, FSCN1, FSD1L, FSD2, FSIP1, FST, FSTL3, FTCDNL1, FTH1, FTL, FTO, FTSJ1, FTSJ3, FTX, FUBP1, FUBP3, FUCA1, FUCA2, FUNDC1, FUNDC2, FURIN, FUS,
FUT1, FUT2BP, FUT4, FUT8, FUZ, FXN, FXR1, FXR2, FXYD2, FXYD3, FXYD4, FXYD5, FXYD7, FYB1, FYCO1, FYN, FYTTD1, FZD1, FZD2, FZD3, FZD4, FZD5, FZD6, FZD7, FZD9,
FZR1, G0S2, G2E3, G3BP1, G3BP2, G6PC3, G6PD, GAA, GAB1, GAB2, GAB3, GABARAP, GABARAPL1, GABARAPL2, GABBR2, GABPA, GABPB1, GABPB1-IT1, GABPB2, GABRA3, GABRB1, GABRE, GAD1, GADD45A, GADD45B,
GADD45G, GADD45GIP1, GAK, GAL, GAL3ST4, GALC, GALE, GALK1, GALK2, GALM, GALNS, GALNT10, GALNT11, GALNT12, GALNT2, GALNT3, GALNT4, GALNT5, GALNT6, GALNT7, GALP, GALT, GAMT, GAN, GANAB,
GANC, GAPDH, GAPDHS, GAPVD1, GAR1, GAREM1, GARIN3, GARIN5A, GARRE1, GARS1, GART, GAS2L1, GAS2L3, GAS5, GAS6, GASK1B, GATA1, GATA2, GATA3, GATA6, GATAD1, GATAD2A, GATAD2B, GATB, GATC,
GATD1, GATD3, GATM, GBA1, GBA1LP, GBA2, GBE1, GBF1, GBGT1, GBP2, GBP4, GBX1, GCA, GCAT, GCC1, GCC2, GCDH, GCFC2, GCH1, GCHFR, GCKR, GCLC, GCLM, GCN1, GCNT1,
GCNT2, GCSAM, GCSH, GDAP1, GDAP1L1, GDAP2, GDE1, GDF11, GDF15, GDF2, GDF5, GDF9, GDI1, GDI2, GDPD1, GDPD3, GDPD5, GDPGP1, GEM, GEMIN2, GEMIN4, GEMIN5, GEMIN6, GEMIN7, GEMIN8,
GEMIN8P4, GEN1, GET3, GET4, GFER, GFI1, GFI1B, GFM1, GFM2, GFOD1, GFOD2, GFPT1, GGA1, GGA2, GGA3, GGACT, GGCT, GGCX, GGH, GGN, GGNBP2, GGPS1, GGT7, GH1, GHDC,
GHITM, GHRL, GID4, GID8, GIGYF2, GIMAP1, GIMAP1-GIMAP5, GIMAP2, GIMAP5, GIMAP6, GIMAP7, GIMAP8, GIN1, GINM1, GINS1, GINS2, GINS3, GINS4, GIPC1, GIPC3, GIPR, GIT1, GIT2, GJA10, GJA9,
GJA9-MYCBP, GJB2, GJC3, GJD3, GK, GK5, GKAP1, GLA, GLB1, GLB1L, GLB1L2, GLCCI1, GLCE, GLE1, GLG1, GLI1, GLI4, GLIPR1, GLIPR1L1, GLIPR1L2, GLIPR2, GLIS2, GLMN, GLMP, GLO1,
GLOD4, GLOD5, GLRA1, GLRA2, GLRX, GLRX2, GLRX3, GLRX5, GLS, GLS2, GLT8D1, GLTP, GLTPD2, GLUD1, GLUD2, GLUL, GLYAT, GLYATL3, GLYCTK, GLYR1, GM2A, GMCL1, GMCL2, GMDS, GMEB1,
GMEB2, GMFB, GMFG, GMIP, GMNN, GMPPA, GMPPB, GMPR, GMPR2, GMPS, GNA11, GNA12, GNA13, GNAI2, GNAI3, GNAL, GNAO1-AS1, GNAQ, GNAS-AS1, GNAT1, GNAZ, GNB1, GNB1L, GNB2, GNB4,
GNG12, GNG2, GNG3, GNG5, GNG8, GNGT2, GNL2, GNL3, GNL3L, GNPAT, GNPDA1, GNPDA2, GNPNAT1, GNPTAB, GNPTG, GNRHR2, GNS, GOLGA1, GOLGA2, GOLGA4, GOLGA5, GOLGA7, GOLGA8A, GOLGA8B, GOLGB1,
GOLIM4, GOLM2, GOLPH3, GOLPH3L, GOLT1A, GOLT1B, GON4L, GON7, GOPC, GORAB, GORASP1, GORASP2, GOSR1, GOSR2, GOT1, GOT1L1, GOT2, GP1BB, GP6, GPAA1, GPALPP1, GPAM, GPAT3, GPAT4, GPATCH1,
GPATCH11, GPATCH2, GPATCH2L, GPATCH4, GPATCH8, GPBP1, GPBP1L1, GPC2, GPC5, GPC6, GPCPD1, GPD1L, GPD2, GPER1, GPHN, GPHRA, GPHRB, GPI, GPKOW, GPN1, GPN2, GPN3, GPR107, GPR108, GPR132,
GPR135, GPR137, GPR137B, GPR137C, GPR146, GPR148, GPR15, GPR150, GPR153, GPR155, GPR158, GPR15LG, GPR160, GPR171, GPR176, GPR18, GPR180, GPR183, GPR19, GPR3, GPR33, GPR35, GPR37, GPR55, GPR63,
GPR65, GPR83, GPR84, GPR85, GPR88, GPRASP2, GPRC5A, GPRC5B, GPRC5C, GPRIN1, GPRIN2, GPS1, GPS2, GPSM1, GPSM2, GPT2, GPX1, GPX4, GPX7, GRAMD1A, GRAMD2B, GRAP2, GRB10, GRB2, GRB7,
GREM1, GREM2, GRHL1, GRHPR, GRIN2A, GRIN3B, GRINA, GRIPAP1, GRK2, GRK3, GRK4, GRK5, GRK6, GRM1, GRM8, GRN, GRPEL1, GRPEL2, GRPR, GRSF1, GRWD1, GSAP, GSDMD, GSDME, GSE1,
GSK3A, GSK3B, GSKIP, GSN, GSPT1, GSPT2, GSR, GSS, GSTA4, GSTCD, GSTK1, GSTM2, GSTM4, GSTO1, GSTO2, GSTP1, GSTT1, GSTZ1, GTF2A1, GTF2A2, GTF2B, GTF2E1, GTF2E2, GTF2F1, GTF2F2,
GTF2H1, GTF2H2C, GTF2H2C_2, GTF2H3, GTF2H5, GTF2I, GTF2IRD1, GTF2IRD2, GTF2IRD2B, GTF3A, GTF3C1, GTF3C2, GTF3C3, GTF3C4, GTF3C5, GTF3C6, GTPBP1, GTPBP10, GTPBP2, GTPBP3, GTPBP4, GTPBP8, GTSE1, GTSE1-DT, GTSF1,
GTSF1L, GUCA1B, GUCD1, GUF1, GUK1, GULP1, GUSB, GUSBP1, GUSBP11, GUSBP4, GXYLT1, GXYLT2, GYG1, GYPA, GYPB, GYPC, GYPE, GYS1, GZF1, H1-0, H1-10, H1-10-AS1, H1-2, H1-3, H1-4,
H1-5, H1-9P, H19, H2AC11, H2AC12, H2AC13, H2AC14, H2AC15, H2AC16, H2AC17, H2AC18, H2AC20, H2AC21, H2AC25, H2AC4, H2AC6, H2AC7, H2AC8, H2AJ, H2AX, H2AZ1, H2AZ2, H2BC10, H2BC11, H2BC12,
H2BC13, H2BC14, H2BC15, H2BC17, H2BC18, H2BC20P, H2BC21, H2BC26, H2BC4, H2BC5, H2BC7, H2BC8, H2BC9, H3-3A, H3-3B, H3C1, H3C10, H3C11, H3C12, H3C13, H3C2, H3C4, H3C6, H3C7, H3C8,
H3P6, H4C1, H4C11, H4C12, H4C13, H4C16, H4C2, H4C3, H4C4, H4C5, H4C6, H4C8, H4C9, H6PD, HAAO, HABP4, HACD1, HACD2, HACD3, HACE1, HACL1, HACL2, HADH, HADHA, HADHB,
HAGH, HAGHL, HAMP, HAND2, HAPLN3, HAPSTR1, HARBI1, HARS1, HARS2, HAS2, HAS3, HASPIN, HAT1, HAUS1, HAUS2, HAUS3, HAUS4, HAUS5, HAUS6, HAUS7, HAUS8, HAVCR2, HAX1, HBA1, HBB,
HBBP1, HBD, HBE1, HBEGF, HBG1, HBG2, HBP1, HBQ1, HBS1L, HBZ, HCCS, HCFC1, HCFC1R1, HCFC2, HCG11, HCG18, HCG25, HCG4, HCK, HCLS1, HCN3, HCRT, HCST, HDAC1, HDAC10,
HDAC11, HDAC2, HDAC3, HDAC4, HDAC5, HDAC6, HDAC7, HDAC8, HDDC2, HDDC3, HDGF, HDGFL2, HDHD2, HDHD3, HDHD5-AS1, HDIP1, HDLBP, HDX, HEATR1, HEATR3, HEATR5A, HEATR5B, HEATR6, HEBP1, HEBP2,
HECA, HECTD1, HECTD2, HECTD3, HECTD4, HEG1, HELB, HELLS, HELQ, HELZ, HELZ2, HEMGN, HEMK1, HEMK2, HENMT1, HEPACAM2, HEPH, HERC1, HERC3, HERC4, HERC5, HERC6, HERPUD1, HERPUD2, HES1,
HES3, HES4, HES5, HES6, HES7, HEXA, HEXA-AS1, HEXB, HEXD, HEXIM1, HEXIM2, HEY1, HEY2, HEYL, HFE, HFM1, HGF, HGFAC, HGS, HGSNAT, HHAT, HHEX, HHIPL2, HIBADH, HIBCH,
HIC1, HIF1A, HIF1A-AS2, HIF1AN, HIGD1A, HIGD2A, HIGD2B, HIKESHI, HILPDA, HINFP, HINT1, HINT2, HINT3, HIP1, HIP1R, HIPK1, HIPK2, HIPK3, HIRA, HIRIP3, HIVEP1, HIVEP2, HJURP, HJV, HK2,
HLA-DQA1, HLA-DRB5, HLA-E, HLA-H, HLCS, HLF, HLTF, HM13, HMBOX1, HMBS, HMCES, HMG20A, HMG20B, HMGA1, HMGB1, HMGB2, HMGB3, HMGCL, HMGCR, HMGCS1, HMGN1, HMGN2, HMGN3, HMGN4, HMGN5,
HMGXB3, HMGXB4, HMMR, HMOX1, HMOX2, HMSD, HMX3, HNF1A-AS1, HNF1B, HNMT, HNRNPA0, HNRNPA1, HNRNPA1L2, HNRNPA1P10, HNRNPA2B1, HNRNPA3, HNRNPAB, HNRNPC, HNRNPD, HNRNPDL, HNRNPF, HNRNPH1, HNRNPH2, HNRNPH3, HNRNPK,
HNRNPL, HNRNPLL, HNRNPM, HNRNPR, HNRNPU, HNRNPUL1, HNRNPUL2, HNRNPUL2-BSCL2, HOMER1, HOMEZ, HOOK1, HOOK2, HOOK3, HOPX, HOTAIRM1, HOXA1, HOXA10, HOXA10-HOXA9, HOXB2, HOXB3, HOXB4, HOXB5, HOXB6, HOXB7, HOXB9,
HOXC10, HOXC4, HOXC5, HOXC6, HOXC9, HP1BP3, HPCA, HPCAL1, HPCAL4, HPD, HPDL, HPF1, HPGD, HPN, HPRT1, HPS1, HPS3, HPS4, HPS5, HPS6, HPSE2, HRAS, HRC, HRH1, HROB,
HS1BP3, HS2ST1, HS3ST3A1, HS3ST3B1, HSBP1, HSBP1L1, HSCB, HSD11B1L, HSD17B1, HSD17B10, HSD17B11, HSD17B12, HSD17B14, HSD17B4, HSD17B7, HSD3B7, HSD3BP4, HSD52, HSDL1, HSDL2, HSF1, HSF2, HSF2BP, HSF4, HSH2D,
HSP90AA1, HSP90AB1, HSP90B1, HSPA13, HSPA14, HSPA1L, HSPA2, HSPA4, HSPA4L, HSPA5, HSPA6, HSPA8, HSPA9, HSPB1, HSPB2, HSPB2-C11orf52, HSPB3, HSPB6, HSPB7, HSPB9, HSPBAP1, HSPBP1, HSPD1, HSPE1, HSPE1-MOB4,
HSPG2, HSPH1, HTATIP2, HTATSF1, HTR1A, HTR5A, HTR7P1, HTRA2, HTT, HTT-AS, HUS1, HUS1B, HUWE1, HVCN1, HYAL2, HYAL3, HYCC1, HYCC2, HYI, HYKK, HYMAI, HYOU1, HYPK, IAH1, IARS1,
IARS2, IBA57, IBTK, ICA1, ICA1L, ICAM1, ICAM2, ICAM3, ICAM4, ICAM5, ICE1, ICE2, ICMT, ICOSLG, ID1, ID2, ID3, IDE, IDH1, IDH2, IDH3A, IDH3B, IDH3G, IDI1, IDI2-AS1,
IDNK, IDO1, IDO2, IDS, IDUA, IER2, IER3, IER3IP1, IER5, IER5L, IFFO1, IFFO2, IFI16, IFI27L1, IFI27L2, IFI30, IFI35, IFI44L, IFI6, IFIH1, IFIT1, IFIT1B, IFIT2, IFIT3, IFIT5,
IFITM1, IFITM2, IFITM3, IFITM5, IFNAR1, IFNAR2, IFNG, IFNGR1, IFNGR2, IFRD1, IFRD2, IFT122, IFT140, IFT172, IFT20, IFT22, IFT25, IFT27, IFT38, IFT43, IFT46, IFT52, IFT57, IFT74, IFT80,
IFT81, IFT88, IFTAP, IGBP1, IGDCC4, IGF1, IGF1R, IGF2BP1, IGF2BP2, IGF2BP3, IGF2R, IGFBP4, IGFBP5, IGFBP6, IGFLR1, IGHMBP2, IGLL5, IGSF22, IGSF3, IGSF8, IGSF9, IK, IKBIP, IKBKB, IKBKE,
IKBKG, IKZF1, IKZF2, IKZF3, IKZF4, IKZF5, IL10, IL10RA, IL10RB, IL11RA, IL12A, IL12B, IL12RB1, IL13RA1, IL15, IL15RA, IL17A, IL17D, IL17RA, IL17RB, IL17RC, IL17RE, IL17REL, IL18, IL18BP,
IL18RAP, IL19, IL1A, IL1RAP, IL1RN, IL20, IL20RB, IL21R, IL22RA2, IL23A, IL23R, IL27, IL27RA, IL2RB, IL2RG, IL32, IL33R, IL3RA, IL4, IL40, IL4I1, IL4R, IL5RA, IL6, IL6R,
IL6ST, IL7, IL7R, IL9, ILDR1, ILDR2, ILF2, ILF3, ILK, ILKAP, ILRUN, IMMP1L, IMMP2L, IMMT, IMP3, IMP4, IMPA1, IMPA2, IMPACT, IMPDH1, IMPDH2, IMPG2, INAFM1, INCA1, INCENP,
INF2, ING1, ING2, ING3, ING4, ING5, INHA, INHBE, INIP, INKA1, INKA2, INO80, INO80B, INO80B-WBP1, INO80C, INO80D, INO80E, INPP1, INPP4A, INPP5A, INPP5B, INPP5D, INPP5E, INPP5F, INPP5K,
INPPL1, INSC, INSIG1, INSIG2, INSL6, INSM2, INSR, INSYN2B, INTS1, INTS10, INTS11, INTS12, INTS13, INTS15, INTS2, INTS3, INTS4, INTS5, INTS6, INTS6L, INTS7, INTS8, INTS9, INTU, INVS,
IP6K1, IP6K2, IPCEF1, IPMK, IPO11, IPO13, IPO4, IPO7, IPO8, IPO9, IPPK, IQCB1, IQCC, IQCE, IQCH, IQCK, IQCN, IQGAP1, IQGAP2, IQGAP3, IQSEC1, IQUB, IRAG1-AS1, IRAG2, IRAK1,
IRAK1BP1, IRAK2, IRAK4, IREB2, IRF1, IRF2, IRF2BP1, IRF2BP2, IRF2BPL, IRF3, IRF4, IRF5, IRF6, IRF7, IRF8, IRF9, IRGM, IRGQ, IRS1, IRS2, IRX5, ISCA1, ISCA2, ISCU, ISG15,
ISG20, ISG20L2, ISL2, ISLR2, ISM2, ISOC1, ISOC2, IST1, ISX, ISY1, ISY1-RAB43, ISYNA1, ITCH, ITFG1, ITFG2, ITGA1, ITGA10, ITGA2B, ITGA3, ITGA4, ITGA5, ITGAL, ITGAV, ITGAX, ITGB1,
ITGB1BP1, ITGB1BP2, ITGB2, ITGB3BP, ITGB5, ITGB7, ITGB8, ITM2A, ITM2B, ITM2C, ITPA, ITPK1, ITPK1-AS1, ITPKA, ITPKB, ITPKC, ITPR1, ITPR2, ITPR3, ITPRID2, ITPRIP, ITPRIPL1, ITPRIPL2, ITSN1, ITSN2,
IVL, IVNS1ABP, IWS1, IZUMO1, IZUMO4, JADE1, JADE2, JADE3, JAG1, JAG2, JAGN1, JAK1, JAK2, JAK3, JAKMIP1, JAM2, JAM3, JAML, JARID2, JCHAIN, JDP2, JHY, JKAMP, JMJD1C, JMJD4,
JMJD6, JMJD7, JMJD7-PLA2G4B, JMJD8, JMY, JOSD1, JOSD2, JPT1, JPT2, JPX, JRK, JRKL, JTB, JUN, JUNB, JUND, JUP, KANK1, KANK2, KANK3, KANSL1L, KANSL2, KANSL3, KARS1, KASH5,
KAT2A, KAT2B, KAT5, KAT6A, KAT6B, KAT7, KAT8, KATNA1, KATNAL1, KATNB1, KATNBL1, KATNIP, KAZALD1, KAZN, KBTBD11, KBTBD2, KBTBD3, KBTBD4, KBTBD6, KBTBD7, KBTBD8, KCMF1, KCNA1, KCNA2, KCNA7,
KCNAB2, KCNC3, KCNC4, KCND1, KCND2, KCNE1, KCNE2, KCNE5, KCNG3, KCNH1, KCNH2, KCNH4, KCNH5, KCNH6, KCNH8, KCNIP2, KCNJ11, KCNJ18, KCNJ2, KCNJ4, KCNJ5-AS1, KCNJ6, KCNJ8, KCNK1, KCNK13,
KCNK5, KCNMB3, KCNN1, KCNN2, KCNN3, KCNN4, KCNQ1OT1, KCNQ4, KCNQ5, KCNRG, KCNS3, KCNT1, KCTD10, KCTD11, KCTD12, KCTD13, KCTD15, KCTD16, KCTD18, KCTD19, KCTD2, KCTD20, KCTD21, KCTD3, KCTD5,
KCTD6, KCTD7, KCTD9, KDELR1, KDELR2, KDELR3, KDM1A, KDM1B, KDM2A, KDM2B, KDM3A, KDM3B, KDM4A, KDM4B, KDM4C, KDM4D, KDM5A, KDM5B, KDM5C, KDM6A, KDM6B, KDM7A, KDM8, KDSR, KEAP1,
KEL, KGD4, KHDC1, KHDC1L, KHDC4, KHDRBS1, KHDRBS3, KHK, KHNYN, KHSRP, KIAA0040, KIAA0232, KIAA0319, KIAA0319L, KIAA0513, KIAA0586, KIAA0753, KIAA0825, KIAA0930, KIAA1143, KIAA1191, KIAA1328, KIAA1586, KIAA1671, KIAA1958,
KIAA2013, KICS2, KIDINS220, KIF11, KIF13A, KIF13B, KIF14, KIF15, KIF16B, KIF18A, KIF18B, KIF1B, KIF1C, KIF20A, KIF20B, KIF21A, KIF21B, KIF22, KIF23, KIF24, KIF25, KIF26B, KIF27, KIF2A, KIF2C,
KIF3A, KIF3B, KIF3C, KIF4A, KIF5A, KIF5B, KIF6, KIF9, KIFAP3, KIFBP, KIFC2, KIFC3, KIN, KIRREL1, KIRREL2, KISS1R, KIT, KIZ, KL, KLC1, KLC2, KLC3, KLC4, KLF1, KLF10,
KLF11, KLF12, KLF13, KLF14, KLF15, KLF16, KLF2, KLF3, KLF4, KLF5, KLF6, KLF7, KLF9, KLHDC1, KLHDC10, KLHDC2, KLHDC3, KLHDC4, KLHDC7A, KLHDC7B, KLHDC8B, KLHDC9, KLHL10, KLHL11, KLHL12,
KLHL15, KLHL17, KLHL18, KLHL2, KLHL20, KLHL21, KLHL22, KLHL23, KLHL24, KLHL25, KLHL27, KLHL28, KLHL29, KLHL3, KLHL30, KLHL32, KLHL36, KLHL40, KLHL41, KLHL42, KLHL5, KLHL6, KLHL7, KLHL8, KLHL9,
KLK1, KLK10, KLK13, KLK8, KLKP1, KLLN, KMO, KMT2A, KMT2C, KMT2D, KMT2E, KMT5A, KNCN, KNDC1, KNL1, KNOP1, KNSTRN, KNTC1, KPNA1, KPNA2, KPNA3, KPNA4, KPNA5, KPNA6, KPNB1,
KPTN, KRABD3, KRABD4, KRAS, KRCC1, KREMEN2, KRI1, KRIT1, KRR1, KRT15, KRT18, KRT19, KRT3, KRT77, KRT8, KRTAP10-6, KRTAP2-4, KRTAP4-12, KRTAP5-10, KRTCAP2, KRTCAP3, KSR1, KTI12, KTN1, KTN1-AS1,
KXD1, KYAT1, KYAT3, KYNU, L1CAM, L2HGDH, L3HYPDH, L3MBTL1, L3MBTL2, L3MBTL3, L3MBTL4, LACC1, LACTB, LACTB2, LAD1, LAGE3, LAMA5, LAMB1, LAMB2, LAMB3, LAMC1, LAMC3, LAMP1, LAMP2, LAMP3,
LAMTOR1, LAMTOR2, LAMTOR3, LAMTOR4, LAMTOR5, LANCL1, LANCL2, LAP3, LAPTM4A, LAPTM4B, LAPTM5, LARGE1, LARGE2, LARP1B, LARP4, LARP6, LARP7, LARS1, LARS2, LAS1L, LASP1, LAT2, LATS1, LATS2, LAX1,
LBH, LBR, LBX2, LCA5, LCA5L, LCAT, LCK, LCLAT1, LCMT1, LCMT2, LCN15, LCN2, LCN8, LCOR, LCORL, LCP1, LCP2, LCTL, LDAH, LDB1, LDHA, LDHB, LDHD, LDLR, LDLRAD3,
LDLRAP1, LEAP2, LEF1, LEKR1, LEMD2, LEMD3, LENEP, LENG1, LENG8, LENG9, LEO1, LEPR, LEPROT, LEPROTL1, LETM1, LETM2, LETMD1, LGALS1, LGALS12, LGALS14, LGALS17A, LGALS2, LGALS3, LGALS8-AS1, LGI4,
LGMN, LGR4, LGR6, LHFPL1, LHFPL2, LHFPL5, LHPP, LHX2, LHX3, LHX4, LIAS, LIAT1, LIG1, LIG3, LIG4, LILRB1, LILRB4, LIMA1, LIMD1, LIMD2, LIME1, LIMK1, LIMK2, LIMS1, LIN28B,
LIN37, LIN52, LIN54, LIN7B, LIN7C, LIN9, LINC00052, LINC00092, LINC00102, LINC00114, LINC00115, LINC00173, LINC00200, LINC00207, LINC00221, LINC00226, LINC00235, LINC00239, LINC00265, LINC00273, LINC00309, LINC00312, LINC00324, LINC00336, LINC00339,
LINC00426, LINC00466, LINC00467, LINC00471, LINC00475, LINC00482, LINC00494, LINC00515, LINC00526, LINC00574, LINC00596, LINC00652, LINC00685, LINC01011, LINC01194, LINC01465, LINC01547, LINC01555, LINC01590, LINC01600, LINC01621, LINC01816, LINC01963, LINC02210, LINC02693,
LINC02716, LINC02860, LINC02870, LINC02872, LINC02875, LINC02897, LINC02908, LINC02909, LINC02913, LINC03033, LINC03040, LINC03042, LINGO1, LINS1, LIPA, LIPC, LIPH, LIPT1, LIPT2, LITAF, LIX1, LIX1L, LKAAEAR1, LLGL1, LLGL2,
LLPH, LMAN1, LMAN2, LMAN2L, LMBR1, LMBR1L, LMBRD1, LMBRD2, LMCD1, LMF2, LMLN, LMNA, LMNB1, LMNB2, LMNTD2, LMO2, LMO4, LMOD1, LMTK2, LMTK3, LNP1, LNPEP, LNPK, LNX1, LNX2,
LOC100128076, LOC100128164, LOC100128288, LOC100128398, LOC100128682, LOC100129034, LOC100129046, LOC100129083, LOC100129361, LOC100129518, LOC100129917, LOC100129931, LOC100130093, LOC100130298, LOC100130331, LOC100130417, LOC100130451, LOC100130691, LOC100130705, LOC100130849, LOC100130950, LOC100130987, LOC100130992, LOC100131347, LOC100131496,
LOC100131564, LOC100131655, LOC100132111, LOC100132215, LOC100132352, LOC100132356, LOC100132891, LOC100133091, LOC100133315, LOC100134368, LOC100134868, LOC100240735, LOC100268168, LOC100270746, LOC100270804, LOC100271832, LOC100272217, LOC100287015, LOC100287036, LOC100287042, LOC100287944, LOC100288069, LOC100288181, LOC100288842, LOC100288846

Set: TBL1XR1
transducin (beta)-like 1 X-linked receptor 1. The protein encoded by this gene has sequence similarity with members of the WD40 repeat-containing protein family. The WD40 group is a large family of proteins, which appear to have a regulatory function. It is believed that the WD40 repeats mediate protein-protein interactions and members of the family are involved in signal transduction, RNA processing, gene regulation, vesicular trafficking, cytoskeletal assembly and may play a role in the control of cytotypic differentiation. [provided by RefSeq, Jul 2008] (NCBI Entrez Gene Database, 79718)
Link: http://www.ncbi.nlm.nih.gov/gene/79718
